Organism: Homo sapiens
Source: Harmonizome dataset HPO Gene-Disease Associations
Set type: phenotype
Association: gene-phenotype associations by mapping disease genes to disease phenotypes
Measurement: association by data aggregation

Genes (25):
- SCNN1B (sodium channel epithelial 1 subunit beta)
- HMBS (hydroxymethylbilane synthase)
- CLCNKB (chloride voltage-gated channel Kb)
- SLC26A3 (solute carrier family 26 member 3)
- ELP1 (elongator acetyltransferase complex subunit 1)
- SCNN1G (sodium channel epithelial 1 subunit gamma)
- CLCNKA (chloride voltage-gated channel Ka)
- CYP11B2 (cytochrome P450 family 11 subfamily B member 2)
- SCN4A (sodium voltage-gated channel alpha subunit 4)
- AQP2 (aquaporin 2)
- OCRL (OCRL inositol polyphosphate-5-phosphatase)
- AVPR2 (arginine vasopressin receptor 2)
- NR0B1 (nuclear receptor subfamily 0 group B member 1)
- CPOX (coproporphyrinogen oxidase)
- ARNT2 (aryl hydrocarbon receptor nuclear translocator 2)
- SCNN1A (sodium channel epithelial 1 subunit alpha)
- CA12 (carbonic anhydrase 12)
- BSND (barttin CLCNK type accessory subunit beta)
- CTNS (cystinosin, lysosomal cystine transporter)
- DSG1 (desmoglein 1)
- NR3C2 (nuclear receptor subfamily 3 group C member 2)
- SARS2 (seryl-tRNA synthetase 2, mitochondrial)
- STOM (stomatin)
- FGFR1 (fibroblast growth factor receptor 1)
- PRF1 (perforin 1)

Set: abnormality of sodium homeostasis
An abnormal concentration of sodium. (Human Phenotype Ontology, HP_0010931)
Link: http://compbio.charite.de/hpoweb/showterm?id=HP:0010931
